Phenotype: desC neuron
Species: Drosophila melanogaster
Database: FlyBase phenotype annotations (phenotypic class, or the anatomical structure affected)
Description: Sensory neuron of the larval peripheral nervous system that innervates a dorsal external sense (des) organ. These neurons are found in the thoracic and abdominal segments, dorsal to desB and ventral to desD (Dambly-Chaudiere and Ghysen, 1986).
Identifier: FBbt:00002001
Parent terms: is a larval intersegmental nerve sensory neuron; is a larval external sense organ sensory neuron
Child terms with annotated genes: abdominal desC neuron (2)

Genes whose perturbation gives this phenotype (1):
- vvl (ventral veins lacking): vvl<unspecified> PMID:12702660

Further genes annotated to more specific terms (1):
Gr63a
